# spermatogenic failure 52

Organism: Homo sapiens
Source: Alliance of Genome Resources disease annotations
Evidence codes: IAGP association of genotype and phenotype

A spermatogenic failure that is characterized by non-obstructive azoospermia resulting from meiotic arrest at the spermatocyte stage that has material basis in homozygous or compound heterozygous mutation in C14orf39 on chromosome 14q23.1.

Associated genes (1):
- C14orf39 (chromosome 14 open reading frame 39): implicated, IAGP

Identifier: DOID:0112270
Synonyms: SPGF52
Parent terms: is a autosomal recessive disease; is a spermatogenic failure; is a azoospermia
